superoxide radicals degradation
Mus musculus, MouseCyc, ConsensusPathDB

Genes (4):
- Cat (catalase)
- Sod1 (superoxide dismutase 1, soluble)
- Sod2 (superoxide dismutase 2, mitochondrial)
- Sod3 (superoxide dismutase 3, extracellular)
